# protein/peptide accumulation: increased (bisphenol A)

Organism: Saccharomyces cerevisiae S288C
Source: Saccharomyces Genome Database phenotype annotations

Genes whose perturbation gives this phenotype (1):
- PDR5 (ATP-binding cassette multidrug transporter PDR5): null, classical genetics, increased abundance of Pdr15p in the null mutant relative to wt, indicating that it may compensate f PMID:39858881; null, classical genetics, increased abundance of methionine biosynthesis enzymes Str3p, Met13p and Met17p as well as Osi1p, bo PMID:39858881; null, classical genetics, increased abundance of ABC transporters including Snq2p and Yor1p in the null mutant relative to wt PMID:39858881; 2 more

Parent terms: is a protein/peptide accumulation: increased
